autosomal recessive nonsyndromic deafness 36
Homo sapiens, Alliance of Genome Resources disease annotations

An autosomal recessive nonsyndromic deafness that is characterized by prelingual onset and has material basis in mutation in the ESPN gene on chromosome 1p36.

Identifier: DOID:0110494
Synonyms: autosomal recessive deafness 36; autosomal recessive deafness 36, with or without vestibular involvement; autosomal recessive deafness 36, without vestibular involvement; AUTOSOMAL RECESSIVE NONSYNDROMIC HEARING LOSS 36; DFNB36
Parent terms: is a autosomal recessive nonsyndromic deafness
Evidence codes: IAGP association of genotype and phenotype; IEA electronic annotation

Associated genes (2):
- ESPN (espin): implicated, IAGP
- ESPNL (espin like): implicated via orthology, IEA based on f (Dme)
